Organism: Homo sapiens
Source: miEAA, miRTarBase mature

microRNAs (32):
hsa-miR-4762-3p, hsa-miR-218-5p, hsa-miR-21-5p, hsa-miR-183-3p, hsa-miR-516a-3p, hsa-miR-6083, hsa-miR-154-5p, hsa-miR-33a-3p, hsa-miR-154-3p, hsa-miR-16-5p, hsa-miR-624-3p, hsa-miR-186-5p, hsa-miR-5187-3p, hsa-miR-4680-3p, hsa-miR-30a-5p, hsa-miR-92a-3p, hsa-miR-26b-5p, hsa-miR-4307, hsa-miR-4427, hsa-miR-578, hsa-miR-526b-5p, hsa-miR-5011-5p, hsa-miR-190a-3p, hsa-let-7c-3p, hsa-miR-4452,
hsa-miR-26a-5p, hsa-miR-1277-5p, hsa-miR-155-5p, hsa-miR-374a-5p, hsa-miR-4635, hsa-miR-487b-3p, hsa-miR-3924

microRNA set: WNT5A
